15126339-Table1b
Homo sapiens, Harmonizome dataset GeneSigDB Published Gene Signatures

Study: PMID:15126339
Link: http://genesigdb.org/genesigdb/signaturedetail.jsp?signatureId=15126339-Table1b
Set type: PubMedID
Association: gene-PubMedID associations by PubMedID of publication reporting gene signature
Measurement: association by data aggregation

Genes (33):
AKR1C2, AREG, CAV1, COL1A1, COL2A1, CSTA, CTSC, DKK3, DST, FABP5, HTRA1, ID3, ITGA6, JAG1, LGALS7, MMP3, MT1B, MT1X, MYLK, PLAT, PTHLH, S100A2, S100A7A, SERPINB5, SFN,
SLC1A5, SMPD4, SPARC, SPRR1A, TIMP1, TIMP3, TP63, TRIM29
